cytochrome complex assembly (GO:0017004)
Mus musculus, miEAA, GO Annotations indirect mature

microRNAs (2):
- mmu-miR-129-5p
- mmu-miR-345-5p
